Pancreas (part 1 of 5)
Homo sapiens, Enrichr library Jensen TISSUES

Set type: genes or proteins expressed in a tissue or cell type
Resource: http://tissues.jensenlab.org/

Genes (16025):
TLK1 IFT81 KYNU PRDM6 EPPK1 BAG4 BAG3 HK1 PSME3IP1 SQOR PSMA6 DRAM1 WDR72 RFX3 RASA1 SH2D3C FAM174B OSGIN1 ZNF503 CST7 DYSF WDFY3 H2BC5 MRRF WNT3A
CA2 ARSD SPATA31D1 TGFB2 OXSR1 CKLF MX2 ZBTB48 S100B MCM3 SCN7A FUT9 DCP2 PELI2 TRIM17 RNF185 SSH3 STIP1 FRY FNIP2 COL6A5 MAN1B1 ARHGAP20 MLF1 CDKL1
SGCA TMEM44 NEK6 PDK1 PRSS37 TAPBPL LTBP2 SMTN STAT2 PPIF DENND10 ZBED4 ANKRD11 NUDT6 TBL1X CEP112 GRHL1 ATAT1 GOLGA3 XAF1 TDRP EPSTI1 SSX4 ADIRF PTPN12
EPB41L2 COPS7B DOK1 SYNGR1 TTC3 TMEM184C ENPP6 MRFAP1 F2Z353 NAT8 EPHA2 SMAP1 ANKRD24 FCSK PHB2 EN1 DIRC1 NCKAP1 CD53 ZNF398 KRT33A SLC29A2 MAP3K11 ZNF827 CHAF1B
GAGE2B CARS1 GNMT QTRT2 SP2 KDSR CECR2 CXCL2 FUZ AP4S1 HNRNPC ARMH3 MTMR3 EPGN PEX3 ANKRD30B CCDC12 PAK6 EIF4A3 PRKCQ GCSAM CASP2 ESYT2 RBM38 PNPT1
SRSF5 HOOK2 PLA2G12B RRBP1 BRD4 SVIP PTPRR PSMG2 HPS6 UNC5D XIRP1 EEA1 BCL2 DLX6 GRPR GRIA1 CCL17 MPI TRPM2 A2BGT6 HSF4 NOL6 HDX NR1H4 E7EQL1
ACBD6 ZBTB46 Q6ZUH9 FAM241A POSTN FBN1 PKP2 ST8SIA1 GPD1L IKZF4 STAT6 RAD51D IRF2BP1 TRIM27 CRTC2 MNDA ACP6 TMEM67 C1orf122 KCTD21 GTF2H2 YBX1 NPR3 TMEM132E-DT VWC2L
TENT4A OR7C1 OSER1 USH1G SACM1L GLE1 ARFIP1 ZNF230 ACTR2 RABAC1 CARD10 USP17L13 DEFA3 ZSCAN21 NT5E SHC2 IDS SSRP1 FOXP2 SPI1 VAPB MBIP HERC3 PPARA GON7
CDH18 ZNF786 NLE1 GPR101 DPY19L4 NR1D2 PCDHB8 KBTBD6 TESK2 C1orf226 KIFC3 MS4A4A NIT1 SH2B2 LAMP5 GSDMA CEP135 OR6B2 DYRK2 ID3 GSTO1 AHSG MRGPRF NFKB2 FETUB
CARD11 CAPG MTHFD1 GRIK2 CCDC93 IP6K2 LAS1L CRISP3 EMX2 C1orf54 ANKRD13B PRPF38A HIC1 POLD4 OMA1 CIC HIF3A POP4 GARIN6 JRKL GLRX5 C1orf185 SACK1C C9J1J8 PHF3
RGMB DTNB CUL5 CKAP2L ESD FBXW12 RALGPS2 HNRNPLL KNSTRN CELA1 ZNF324 CXXC4 TRNAU1AP ST6GALNAC2 CWC25 FIP1L1 GXYLT2 EEF1AKMT1 ARSA GDA WBP1 BRI3 XPO4 HOMEZ RPS17
MSI2 MAPKAPK3 S100A7P3 IFNGR2 EFEMP1 RAVER2 EPB41 XIAP REV1 CASP6 LHPP INSR TMEM177 PDE4C OCM2 NDUFS3 ECHDC3 PLCB2 ATP5PB VPS13D LILRA2 MTA3 GAS2L2 HEG1 BRSK2
PRKAA1 NT5DC4 CTSH MUCL3 TOMM5 KIAA1958 EIF1 UCMA SLC5A12 MED18 JAK1 AAGAB OTUD6A TRIM42 PSD4 LRRC37B CDC37 CSGALNACT1 FGD4 PPP6R3 TMEM212 UBALD1 VPS33A SCN10A RNF170
SMPD2 CLGN GEM LRRC28 APBB1 CEP162 GATAD2A HK2 ITGA6 AKIRIN2 MOB1B ZBTB2 JTB ASAP3 GAPVD1 ZNF584 AC115618 CST2 FANCI OR6B3 PDSS1 HELT HLA-DMB MT1X MDGA2
BMPR1A H3C11 EXOC5 UBE2S VASN ENOPH1 GPATCH3 VCF2 VWA5B1 TGFB3 MMP19 SLIRP SERINC1 PPBP CHD6 PUS7L APLP2 CMC4 ISL2 IK CCIN WBP1L MINDY3 B4GALT2 ADGRF1
LIMS1 PIM3 C5orf24 COMMD7 COX11 FSTL1 RTRAF LGALS4 MCM4 EIF4ENIF1 ANGPTL5 OTUB2 LENG1 TOM1 DSC2 HLA-DPA1 CD68 STARD8 PICALM EFCAB10 C8orf34 SMG7 ATP5F1D CCDC22 RIT1
BRS3 CDK2 HSD11B1 TMTC2 APOA4 ATL1 CDC34 PPOX C19orf47 RAPGEF1 CORO1B DCAF17 SLC22A16 COPS7A TNFAIP6 LNX2 CCR9 PWWP2B MARCHF1 ATAD3A BTBD9 IMMT MACROH2A1 HDAC3 MED1
SLC13A3 NECAP2 EIF2A NOMO2 ALKBH7 PGLYRP2 PCYT1B YOD1 PTPRB SCNN1B MAP2K4 GSTA5 ZNF83 SEMA4D ZFHX4 COL6A2 POM121L7P MCM7 ABCC6 TNRC6C ANO10 MGAT4B SORCS3 SPTLC3 UPB1
RPF2 SEMA3F LRTM2 POLR3F TM4SF4 NOM1 AS3MT FLYWCH1 BHLHE40 LOC389603 PLEK2 BEGAIN SEC63 USP50 MBLAC1 COPZ1 ZFP64 PSG11 RHPN2 TOMM40 ERCC8 HLA-C POLR3A NPTXR TEX30
PSPC1 CREBBP FSCN1 LPCAT3 ISL1 TRPV5 WIPI2 CRP PRR12 COX6B1 GALNT6 RPL38 ARHGEF25 EPS15L1 P2RY4 TINF2 GGTLC1 RAP2B TRIT1 CIITA PCMT1 YP021 ZDHHC21 CHD8 ZNF721
CLK3 MRTFB DNAJC3 LDLRAD4 FCRL4 HNRNPU LSM14B CSTA SLX9 EBPL EFR3A NAPA PCNP TCEAL2 ASCC3 NXF3 REM1 INTS5 INKA1 NRBP2 ACIN1 RHBDD2 FAM221B TRIM37 TMEM52B
BUD31 PSME1 TMEM161B SEMA6A MAP2K2 CCDC28B MT4 NEK2 STAB1 SPATC1 FGR NAXD PWP1 CFHR5 FOLR3 RNASE9 ANKS1A ITIH5 POP5 ZNF821 SHFL SH3BGRL2 DHAS1 MS4A13 DNMT3L
FBXO24 ARPC5L MYBL1 CMTM8 GDF10 DEGS1 HACL2 CYBA ANAPC7 TGM7 MNS1 CPNE9 SRRM3 STC1 FZD10 VCAN DHRS13 TMEM203 USP17L20 TPP1 RPS4Y2 ADGRF5 OAZ2 PYGO2 RNF135
RAB3A TAX1BP3 NUDT14 ATRAID HELB HPD MAT1A BLOC1S4 IFNG EXOC8 ATP6V0A4 PPP5C NAA80 RIC8A CCDC148 METTL13 GSC2 WNK3 BCL11A PRELP VSIG1 ZSCAN5C FKBP8 ARFRP1 PPIP5K1
TOB2 TMEM143 SLC25A14 MARCHF7 RBM12 CENPT ZNF852 CLEC4C PCBP2 AGT DAP INTS11 VCX3A RNASE3 HIPK4 KRT28 RETREG2 CALHM6 TNFSF12 GPR183 RAG2 PPM1L ATOH7 RBM17 OR14K1
CFAP58 MINPP1 ONECUT2 CD99L2 SREBF2 KMT2A H2BC17 DUS2 ATG2B GAL ISOC2 PRG4 ADCY7 ZNF860 PARP16 PPM1B GLUD1 UMODL1-AS1 DTYMK TBC1D19 CCDC78 OLFML3 ZDHHC5 EXOC3 FAM8A1
DMWD ZNF813 FIGN ARRDC1 RNF32 TMSB4X RGL4 LBX1 AP1AR TROAP LMBR1 ZSCAN4 TBC1D2 TRO IL5 ANXA1 KIRREL2 GPAT3 ATP5IF1 RXRA LPIN2 MRPL53 GIMAP5 GMFG BRD7
ARL13B IGIP ASS1 MIER3 SLC17A5 DPH6 PIGG MINK1 KLHDC8B IRF9 BARHL1 USP53 CDS2 SLC8B1 CARMIL2 RASSF9 DNAI4 KLF4 RCN3 DNAH9 KLK14 SERPINE1 ZRSR2 ING3 CCNDBP1
ZNF780B SGMS1 TSC2 TXNDC9 GSG1 ST8SIA2 F8WER4 TMEM62 TRMU GNG11 CNOT3 KDM5C MROH7 CCDC186 PGGT1B HOXC11 FAM47B DRC1 TOMM22 PPP1R9A VDAC1 OTUD1 RNF6 ABCB1 KDM5B
TBX19 RNPS1 ADPRS LOC100996378 GUSB IST1 AK2 DEFB116 DDX59 CLTB DNTTIP1 CCDC73 KRT33B TCF20 PRPF38B NDUFA8 ECD SNRPG MT-ND3 RAB21 LSMEM1 AAAS RGL3 NIPAL1 POLR2A
RBBP4 SLC25A43 MRPL11 POLR2I YLPM1 IQCB1 LRMDA PXT1 TEDC1 SPMIP8 IVL JADE3 ZNF814 WFS1 TMEM208 C9J9V8 MAPKBP1 MBOAT1 B4GALT3 ANO1 TMEM268 TCAF1 AMIGO2 CTRB2 ZNF143
SPRED1 CAVIN3 RDX CTAGE1 CDKN1C ARHGAP1 KRT3 TARBP1 PRLH MYEF2 RNPC3 SLC9B1 DNM2 CAND2 PCGF6 OSCP1 FGG NSMCE3 CRTC3 MAP2K5 CTPS2 PANK1 SPNS1 MACROD2 BRIX1
BEND3 GTF2A1 KRT34 TRPC1 ECHDC2 NFKB1 STAC2 LAMB1 UGT8 BRI3BP SNIP1 RPL28 RFNG ZNF658 HLA-DQA2 VRK2 LRIT2 GTPBP1 LRRIQ4 SALL1 MRPS28 ZNF138 POLE PGRMC2 CCL14
DMXL2 CDC42EP2 PIGP HES3 UBXN1 BRINP3 ZG16B BEND4 BAIAP2 ADAM8 TGFBR3 GNPTG RRM2B CPN1 GPR32 EPHX1 AP5S1 MED16 CDHR1 WNT7B ANKMY2 CMC1 PAX3 MYLK3 SPG11
YU007 FRG2C H2BC13 RPL8 KLF3 TMEM176B LAMTOR4 PDE11A NDP MNMIP1 PFKL MAP9 SNORC FCAR IFT80 SNX27 BCHE AKR1A1 FSD2 SOCS6 SV2A PCYT1A FBXO33 H2BC11 LDLRAP1
NBPF15 CRNKL1 ENPP4 SLC16A9 CR1 FAM91A1 NRAP PRAG1 SPP2 TNIP1 TYW2 IQUB RIPPLY3 PPIL6 ABHD16B ZDHHC2 CCR6 KAAG1 MAP3K2 FAM111A MSH2 MELTF RS1 ADAMTS20 MAN2C1
STRC PENK RUBCNL USP10 LRCH4 VWDE LRRC59 TNFAIP8 MARCHF2 SORL1 ESRP1 SGK1 NR0B2 BCKDHA MOCOS TMEM25 C11orf52 SLMAP ARHGAP23 TNFRSF1A ZFY ZNF354A ASB3 GUK1 FKBPL
LGI4 BFSP1 ITGB2 DOCK7 APOBEC4 CEACAM19 RPL37A SPTLC2 PRMT7 CSDC2 ARCN1 GTF3A MAGT1 CHAC1 PAFAH1B2 SLX1B UNC45A AP3B1 ARVCF RAVER1 SNX6 UGT2B7 DMGDH EQTN SLC1A7
NUMBL RHBDF1 KIAA1549L GRIA3 TCF7L1 CHRAC1 HAUS3 ORM1 DUSP19 LURAP1L SYK SOWAHC CPNE3 DPCD SAP130 MAPK11 IGFALS RAD51 TMEM61 ALDH1L1 DRD2 AGBL2 MBNL1 SLCO4A1 DDX60L
PAPPA TRIM66 SULF1 NUDCD3 TRIM29 NSDHL INPPL1 MBD1 GEMIN7 CYP1B1 STIM2 TRIM8 SF3A3 RANBP9 BLVRA ACTB GRP ACTG1 POC1B KDM3B FUBP1 SIRT3 SMC1A SNAI2 CRAMP1
TEX29 GPRC5B AMY2B FAM221A PCCA DIS3 COX20 RYR3 C3orf62 PSIP1 PAGE2 STOM ACSM6 CYP2C19 MACROD1 PSMD8 UBA6 STARD9 C19orf18 MBOAT7 TMEM256 GC ITPR1 B8ZZ52 FAM131A
CAPN12 CAT COL4A4 APBB2 C1GALT1C1 IFNE SUN2 LMBR1L CTCFL CDHR3 LAMA4 SAA2 RGS11 IGDCC3 DPP10 LRRK2 LINC01599 PTDSS1 PTP4A3 IRF4 DDX52 SSR4 PRR29 LENEP UBAP2
GJB2 CCDC8 EXOC1 ZBTB45 ZNF426 LRG1 TOR1AIP1 B7WPI5 LDHAL6B PDK4 SLC11A2 UBAC2 ACVR1B SMURF1 DNAJC24 C6 SSTR1 KCNJ8 EIF4E3 SMIM2 D3DNK7 MRPL55 DIRAS2 RRN3 UBE2D4
RNPEPL1 DENND5A ADAMTSL2 APOC3 H2BC18 NOXA1 C5AR1 IDI2 DET1 GPR45 DPT CCDC60 CCT4 KHDC4 PABPN1L CNOT6L CTNNBL1 CRB3 PDE4B SUPT20H IER5L PPP1R14A PPM1H CHST8 YPEL5
ZNF704 SCARA3 PTGS1 SERGEF OLAH AFF3 TBC1D3 PCDHB15 SURF6 ACVR2B MKRN2 RPS7 ADGRB3 BRCC3 SLC35C1 CDK4 TBC1D4 EXOC3L1 ECI1 VSTM5 SPICE1 MAGEA4 PHRF1 SERPINA10 GLG1
CENPS-CORT IMPACT ALPL GALNT11 SNAP47 CRTAP MGAT1 ARHGAP18 TMEM115 MATR3 FGF12 RNF34 SGSM1 IL5RA SIRT5 DHX9 TMEM187 POM121L2 ZFHX2 RIIAD1 MAPRE3 CYP27A1 ZC3H18 CFDP1 ARL2
IRAK1BP1 TRPT1 GPR83 FAM27B USP30 ZBTB10 EPDR1 CD8B KRT36 ZNF740 E2F4 SLC35A3 HOMER3 DHRS2 ZSWIM7 ALK STAP1 APLF TMIGD1 SLC19A3 CLK2 MYO1G PPP2R2A ACADM LINC02694
BCL9 CTSA GFUS IHO1 SYTL2 HES4 DUSP5 FBN3 SLC39A3 JDP2 FMO3 DIPK2A ZFP3 CDH8 GYS1 TRAPPC4 VSTM4 GCSAML EXT1 LRWD1 SIPA1L1 SUSD4 LAD1 ESYT1 PDE8B
CELF5 AEN IMMP2L RPP14 PIBF1 CHRNA3 TRIM61 ZNF510 CEP41 OR11H1 ZNF608 CFAP91 ZNF385D TMEM129 LOC101059935 ZDHHC12 HABP4 ANO4 RPL3L ZNF337 MT1E CAPN15 POLD2 DEPDC4 MEX3C
CCDC158 SDF4 ASB1 TRUB1 MRPL23 RPS28 MPHOSPH8 HMCN2 EML4 ZC3H7B DNAH5 TGIF1 LTBP4 CEMP1 LGALSL XRN1 FAM32A TFRC PCED1A C1orf116 PRRC2C IFT172 SYTL4 KPNA7 CHRNB2
RWDD2A C6orf132 HSPA2 TRMT6 ENDOV TSR1 CD244 RRAGC IGF2BP1 SYCP2L PPP1R21 CS PGRMC1 GDPGP1 BPIFB6 CIAO3 ENGASE F13B STAG3 TMEM222 RAB7A HYCC2 MAN1A1 FZD5 MRNIP
ZNF84 TRAPPC10 ODC1 SDSL Q9P1L5 GSN OR2AK2 MIDEAS MXI1 NAB2 ARMH4 ABCC11 TATDN3 KLK15 RHOJ PARS2 SPINDOC FXR2 ARHGEF15 PPME1 TMA16 COL4A6 BRD9 DLL4 PPIA
SCUBE1 EIF2S3B PKMYT1 KPTN WAC PAXX SLC25A20 TRPC4 ADGRG6 LCK HSP90AB1 HOXB7 ABHD8 PSMG3 PRXL2C MYH2 ADCK1 PTPN2 CBR4 DUSP10 CLCA4 CDC26 SPACA9 FCGR3A GOLM2
ZNF45 RNASEH2A CTR9 ODF1 PLEKHA2 LRPAP1 IKZF2 SESN1 OXNAD1 TENT5A CFAP263 ZNF623 ELAVL3 TPD52L3 ME2 ENPP7 HSPA9 CD163L1 NFYB HRAS AIMP1 PEAK3 DPPA2 DHRS3 RGS4
FGD6 PRAMEF12 NDUFS6 P2RX1 FAH AKAP1 POLR3K RAB39B MIDN PLEKHA7 LRP5 TRAPPC2 AP2M1 SST HNRNPUL2 SCX ZMYM2 TADA2A DSCAM GLMP IRS4 ZNF211 DYNC2LI1 GSTM3 TCEAL4
RPS6KA4 AXIN2 CASP1 CRYBG3 WASHC2A LRCH2 RHBDL1 GOLGA8B RNF150 SETD3 ENTPD5 ZFYVE1 ZNF846 ZFP57 FBXO31 MAP1A CTRC DYDC1 DHFR2 HARBI1 ALS2 QPCTL DNAJC7 PCDHB3 OAT
EPHA7 RNF17 UBA7 MRPS14 PANK2 A-575C2 CPNE7 FRMD1 CASTOR1 XPO5 TJP2 RASSF2 IFT74 TVP23A TNFSF10 HOXA3 SLC25A5 SPSB1 LPGAT1 RIPK3 DAO ATP13A1 ADCY1 PLAUR FHOD1
GABRB2 CELF1 EEF1B2 ARHGEF38 SH3BP5L PRAMEF1 IGFBP1 CRACD TOMM70 CTSL AKT2 ZSWIM6 RAB19 EIF4A2 SPATA25 PTPN22 SMDT1 NUTF2 RPP21 ANPEP EFHC2 USF1 RRP8 SIDT1 TMEM53
GFI1 LRRC3B CMKLR1 KRT10-AS1 RPE ARID3A ASB5 RNF180 PCYT2 KIF11 CSNK1A1L NOVA2 IL11RA EIF2S3 LMCD1 FBLN1 TTC39C EPRS1 SNX33 DGKA BRPF1 GALNS ZNF420 ZNF181 POLH
LRRC72 CCDC169 COA4 HOMER1 AIG1 TMED4 ACTRT3 ZNF613 MOXD1 DCBLD2 ZNF248 ZDHHC19 PPP1R12B CNTN5 APMAP EMC2 ZNF24 ZNF75A ETHE1 CLIP1 DNMT3B C10orf90 CARINH IL2 SLC17A3
EDEM2 BCL2L2 TRIM14 HNRNPDL C5orf47 WDPCP SNRPD2 FBL SELENBP1 MARK1 MAU2 PIK3CD STAT1 MANSC1 TXNRD1 PCDHB7 SPEF1 NOTCH2 CT83 MITD1 CLPTM1L ELOA3BP F13A1 COX6A1P2 NOVA1
DRC9 LRIF1 LRFN5 LYZL4 MIGA1 PLA2G5 MIA2 MTFR2 SLC9A4 PHACTR2 FAM81A MORN2 CYP51A1 NEURL4 FAM241B UBE2O TTC22 SCYL3 TMEM215 RABEPK SLITRK3 NACC1 KRT6C ZNF441 STMN3
MMS22L HSD17B12 SHKBP1 EEF1AKMT2 ACY1 LINC02693 MRGPRD PCSK6 HOOK1 PTS DTX4 LYPLAL1 YIPF2 SLC28A2 ULK3 TSPAN7 TEX261 IFITM1 FRMD7 RHOH HUWE1 HEXD HDAC11 CYP39A1 BUD23
OGFR GSTT1 PLA1A RGS3 SLC44A2 MID1IP1 OPN3 DYRK1B KRT10 GPR62 GTPBP4 CFAP157 HAMP P2RX5 LY6G5B ATP2C2 ATPSCKMT ZKSCAN3 WDTC1 ELL2 CHURC1-FNTB ABITRAM EPS8L3 DAAM2 POU6F2
DCC APBA3 ABHD17A RAB6C ANKRD18B ERICH5 BLTP1 SKP1 CTU1 SPARCL1 ATP8B3 AGTR2 CCT6B SERPINA1 CGREF1 TRIM60 N4BP2 SNRK B8ZZY5 ZNF691 ZNF566 PPP2R1B LRRIQ1 RNF38 C12orf60
TMEM121 IVD TBC1D32 SPTBN1 TM7SF2 H2BC4 LRRC73 NALF1 NSMCE2 NSUN3 PIF1 CRABP2 RMDN3 SLC35A5 ZNF251 OFD1 C14orf119 ARL15 CHERP SNRNP70 KHDRBS3 EIF2AK2 TGS1 CXXC1 ZSCAN22
CSMD3 RETREG1 RGPD1 GLA AGRN SHROOM4 SEZ6L2 RBM33 LARP1B CLCN3 KCTD2 C15orf40 LINC01620 CALM2 ANKRD34B RNF41 RFX7 MYO9A USP31 ZBTB39 ZNF30 C1orf50 ERBB2 C22orf42 MYO18A
RAF1 RAPGEF4 AKAP17A TYK2 LMF1 UCK1 MAF CTNNB1 MTDH MBD3L4 CFAP276 TTC39A TBCEL LOC152586 DHTKD1 PSTPIP2 THAP2 MAGEB16 SCUBE3 TEX11 ANXA11 HESX1 MRPS22 PIK3CG PIGL
TRIM24 STK36 TMEM161A NEK4 SMTNL2 ZGPAT E2F6 RSRC1 PLD2 DNAJC9 PSMB7 HARS1 SLC2A10 ITGA5 PPIG CGB2 HADH ABCF1 NRF1 FAM184B PIAS1 TGFBI KCNK15 LINC02897 ADAM17
PTTG1IP IDUA DDX56 DACT2 KRTAP9-7 XAGE2 SYT15 SSR1 OSGEPL1 SLC39A1 PCNX3 ENY2 ACTR1A CELF4 ZNF610 GBP7 PIK3C2A DNAJC19 SBDS PTK2 SLC67A1 RHOV LSM7 MLXIP RNF213
FIG4 CHMP4C SCAI DHX35 RBM12B CCDC97 TLE5 EIF5 HTATIP2 MFGE8 KLHL8 SFR1 CRIP1 MAP10 CFL2 COG5 CLDN1 C18orf32 KCNJ5-AS1 LCORL ZNF439 MTSS1 B3GAT1 PRDX2 PLEKHH1
PRRT4 UCN3 LINC01561 LNX1 ZNF317 APOBEC3C ACSM3 SS18 TGOLN2 MAGOH GFOD1 ANKK1 CTNNAL1 MYO6 MPV17L2 PKM L3MBTL4 SUCO PRKACA IFI6 WDR74 PTPN7 MYF6 TAF1C POP1
HIGD2B PRIMPOL NUP37 ERCC6L2 TMEM70 GPR152 EXOSC2 NKX2-8 GALNT18 NEK9 CA1 PITPNC1 PROSER3 HLA-DQB1 OR10S1 RCAN2 DOHH DACT1 COG4 GLMN WWTR1 MSH5 PPP1R3D TAF13 CEP83
KLF10 C22orf23 DDX41 LGR5 RAB39A HFM1 HNRNPR LATS2 MIS18A HAUS8 GCA YWHAE WDR53 LPL RAB5IF COL6A3 ALG8 KIF27 NOC2L LOC100288336 IER2 ARK2N RMI1 TBC1D8 RCC2
ZDBF2 ANXA6 SZT2 CLEC11A Q9P184 RTCB ZNF614 NMNAT2 DTWD2 DEPP1 OOSP1 RPS8 STN1 FAM171A1 SPATA31F1 TMEM120B FCER2 BIRC7 PPP1R15B WDR82 NRROS FXYD3 OR51T1 CAP2 RNASE7
TMEM116 ACTL6A BASP1 SLC46A1 MLLT6 IGSF5 SPINK1 IGF1R CHMP7 NRIP2 POR ARPC1A TRERF1 S100A4 GREM1 VIL1 LRRC45 LHB CCDC136 ZNF668 AEBP2 CPSF4 CPT1B TBP PP2D1
NCF2 WNT2 MYO1F PRKCB NUCLEOLIN ZSWIM4 PGGHG SPECC1 SECTM1 ACOT13 MED24 CA5B SSBP4 OBI1 GLOD4 DEXI RFFL CACNA1A HGH1 FAM204A MC4R PSMD6 KCNA5 DNAJA1 NAT1
MTRFR PUDP IFT70B MOSPD3 H4C16 PIGN ELOF1 SLC7A10 WWC2 KLHL22 NHLH1 CD300LD-AS1 AFG1L EBNA1BP2 LXN SLC35E2B GABPB1 FSIP1 ARL17B TECPR2 CA13 CPNE5 CORO1A GSPT1 INHA
GAREM1 SRGAP2 PDE8A MUC20 PKIG SYT13 SAMD4B CAPN1 VKORC1L1 OAS3 FAM174A IL12RB2 CTNNBIP1 CBX2 FNBP1L SLAMF6 CDC42BPA SLC22A1 ATP5MF CENPN TTBK2 B4GALNT3 IFTAP WDSUB1 ZNF114
PIK3R2 ATP1A3 STK4 LSP1 PIAS3 ADIG SEC23IP NHSL3 CDC7 NELL1 UBE2U ASCC2 ACTG2 SCAF8 MTX1 STING1 STXBP6 REG3A LRRIQ3 PRCC GFRA1 PHF21A CCNH OVOL2 H3C2
ZDHHC18 ADRM1 GBP1 TKTL2 OR6B1 CCM2 HOXB9 RBFOX1 TMEM63B COL15A1 BMAL2 YIPF1 VMAC TBL1Y ALDH18A1 HEXB BLTP3B EIF3F PDPK1 EPB41L3 ADAM10 HOXD9 ZNF557 SREBF1 SNX5
HSD17B2 EFNB1 FCN3 PRKRA UBE2M TRIM35 VAMP8 CRPPA COMMD10 TUBB NDUFA7 CDCA7L IL18BP SLC6A11 TNPO2 CNPY1 DGCR6 PDIA4 KDM8 SNAPC4 CEP70 SDC4 MLKL MYMK XYLB
FCGRT TRIM58 CDC45 STRIP1 SYNM DPY19L2 KAT2B CALML6 RNF220 CAP1 VANGL2 ASH2L TPSD1 SNX3 CARD6 THAP10 TMLHE AOX1 FSTL3 BNIP3 BOK VAV1 MYT1L KRTDAP TMPRSS5
NCOA6 MTFMT DZIP1L STARD13 ZNF516 C6orf118 TFB2M SH3GL3 ELMO2 MIF4GD RPS9 IMPDH2 TAMALIN TMEM106C HSF2 SNUPN ZNF700 CHAC2 ORMDL2 BMP8B NSMF SAA4 TMX1 S1PR1 MLXIPL
GID4 TSC22D1 LVRN RNF181 FARP2 ZC3H6 KCNA2 RCBTB2 MAST3 PRPF6 MUC6 C17orf107 CXCL17 LRRTM2 WDR73 CERCAM MNAT1 KCNJ5 SNRPB PRKCD ZNF781 NAMPTP1 ARFGAP2 C14orf39 MT-CYB
TRIM26 MRPL48 BCS1L AGO1 DDX1 EFNA4 EVA1B COG2 NAP1L5 OR10A7 FBXL4 DCD ILKAP OR5L2 IFNAR1 HMX1 PDIA3 TRIM51 CTSD ERBB3 OR6F1 PAQR9 DAZAP2 DMRTC2 EMP1
SEPTIN11 CLDN8 POLK DOK2 UFSP1 CMTR1 TOP2A LHCGR FGA COMMD2 ATRN EPS8L2 PPFIA2 CXCL16 MYBPC3 TAF15 SLC17A9 RNF175 TGFBR1 TADA1 NDUFA6 RDH13 DDIT4 ARL6IP6 ROMO1
HRK NENF CABIN1 C11ORF48 CTAGE8 TWF2 CENATAC CFAP97 PTRH1 IQSEC1 LGALS9 SLC66A1 CTRB1 ACER1 IQGAP2 REXO1L11P LPAR1 LETMD1 CPTP ATP6V1E2 FBXO47 FBXO4 ACSS2 TTC8 WTAP
GALNT15 NACAD GIPC2 NKAIN1 FOXM1 GLYR1 RPS4X CCDC149 ERICH4 TTC23 TMEM41B MS4A18 TLDC2 BTBD8 VSIG10 PPP1R27 TTYH3 KCTD14 STK17B OPA1 NFATC2IP ATP2A3 CPXM1 RTN4RL1 IRF3
LIPT1 OR10G3 TYMP MMP7 DTX3 NHERF2 ITIH2 MYC GIP SPRYD3 SCAF4 NOL8 RPRML ITPR2 ARF6 NPIPB7 SPATA31G1 DCLK1 KATNB1 COBLL1 ADCYAP1 SRD5A1 HDLBP IGSF10 SLC38A4
ANKAR GP6 PPP1R12A CAMKK2 TRIM59 ACSBG1 RAD17 PMP22 MSTO1 ASTN2 LINC03122 HSD11B2 NFKBID CDH22 PNPLA3 BSPRY HIKESHI EIF1AY ABCA6 COX7A2L RNF25 MGRN1 BRIP1 SLC31A2 TBC1D31
MYH11 ATP6AP2 FYN PP13004 NOCT STAG2 SERPING1 VAMP2 AMY2A RPL23 TMEM225 SRI PER1 NIPSNAP2 ZNF552 AKR7A3 CUBN SNAPIN NEFH FEM1C USP25 MTMR11 ARAP1 SPAG9 NKAIN2
EFCAB8 MOGS MERTK GABARAP CKMT2 SLC25A37 CHPF TNFSF13 INO80E SEPSECS SERPINC1 HHIPL2 WASF1 TSSK2 ANKRD20A1 CBX6 FHOD3 THOC7 RAB33B PIN1 NANOS2 GTF3C4 CADPS PLN ACSL3
NUMA1 ZCCHC3 ARHGAP12 TANC2 NUB1 IRF5 NCOA4 CBFB DNA2 ZNF282 CDCA8 NUP35 PYROXD1 ANKRD49 CES4A PRRG3 SLC2A4RG SNX19 RGS12 ANAPC5 DYNAP KLHL13 PUSL1 IMPA2 SUPT3H
UBAC1 RMP64 TOE1 SPRY3 CAPNS1 PTHLH RPS4Y1 BRD3 PIEZO1 ATF3 MGAT5 ERP27 KLHL38 AGPAT1 WDR45B ERI2 SACS CEACAM6 LRRFIP2 LAT CFAP68 DTX2 CHD7 WARS2 PHACTR3
PGAP1 ECSIT MLIP TSLIG1 RPLP0 NALCN ABCB7 MYOD1 CXCL12 RPS18 LPAR4 HNRNPD HEXIM1 KRT9 TDRD1 TREM2 SGCB HAUS4 MRPL16 SLC22A3 ZNF433 KIAA0586 UNC119 SYT8 LGALS2
KANSL3 ZNF391 TTI2 FAM227B RAB29 TACSTD2 MAP3K7CL UBE4B KCND3 BNIP3L CFHR4 ANKS1B SMAD7 CYB5R4 SLC25A30 C16orf54 TRIM63 KATNAL2 GJB6 RCHY1 H2BC10 ZNF511 TIMM8B AJM1 FMNL3
STAT4 FGFR1 KCNT2 KCTD8 CERS2 PDHA1 NCALD CUX2 GPN2 CENPK HSBP1 RTP3 BAIAP3 SHE SNX30 RRP12 NAB1 C11orf87 ACBD5 CLN5 PLSCR1 SLU7 SDHB PDZD9 H2AC11
TWIST1 ST3GAL3 TULP3 KLHDC3 IFFO2 VWA5A C6orf163 ZNF619 FRMD4B ANXA7 TNFAIP3 MAP3K10 A4D104 EYS EDRF1 HTN1 CUL1 SMARCE1 D6REZ9 U2AF1 NPY TEX15 H2BC3 MAP1LC3B IGSF22
TCOF1 RTN4R GGCT YIPF3 RXYLT1 UBE2L6 MAP4 CAPN13 STX2 RAMP3 PLA2G2A SNAP29 ARHGAP42 PSMB4 MAGED1 HRNR TAF1B MRPL44 PHKB NICN1 IL37 PDCD10 OR4C15 PLPBP DPYD
FYB1 WRNIP1 ADGRA3 NAT10 CATSPER2 PRMT8 TNFRSF11A ADGRE3 GNB5 ASB7 COL16A1 CCNK ERGIC3 ECPAS SLC39A8 ADGRL2 TMEM165 CSF2RA NSUN6 MTMR8 H2AZ2 SOCS3 MPV17 MLEC GALNT16
KLHDC9 RAB38 BNIP1 ALDH4A1 LDHC FMO4 EP300 PRR32 ZNF747 TRHDE CNTN4 CLCN4 ZNF699 HEMGN KIF26A PHF24 CD2 DRC12 CPNE1 A1CF VPS4A SERPINA3 SNF8 LRIT3 NR2F1
CEP126 RASSF4 SNRNP40 DIMT1 AATF FLAD1 MROH2A MYL10 PAPOLG RNFT2 NACC2 HDGF ERI3 BARD1 COL13A1 NFATC2 CHCHD6 CENPA OAZ1 ORC5 KLHL7 ZBTB7A RIOK1 PDGFA PNCK
PSAP SPMIP6 NCAPG LPAR3 PEX16 PDLIM5 SKP2 ACVRL1 UVRAG DUS1L PTPRT LCP1 RETREG3 UGT2B15 H2AC12 ZNF404 SYN1 PROX1 GEN1 TMEM51 PTPRA SRF NFATC4 ARHGEF35 SRGAP1
CKMT1B RNF115 ANXA2 LYLDT1 CNKSR3 NUDT7 LANCL3 CSRP2 TNRC6B FANCF SMCO3 RENBP PAOX ATP7B CBFA2T2 ILF3 VPS36 CCNI2 SLC71A3P WDR33 TMEM72 GLUD2 NFKBIA XPA HOXB8
SUSD6 RASD2 DVL3 TMEM86A SYNRG ANKRD13C CABP5 PAIP2 APOBEC3H SH3PXD2A CEP104 HTT WDR26 FASTKD2 FIBP UPRT BCR MRPL24 GZMM GDF15 G5E9X9 DNAJC21 RIOK2 ZC3H14 CALHM3
VWA5B2 HS3ST2 RAB3GAP2 ZNF43 CHN1 G6PC3 RASD1 SCFD2 FAM209A SCYL2 CD300C PARP4 TPPP AGK TMEM126A SLC9C2 NDUFS8 WDR37 SLC41A2 ARID4B ZBTB40 ZNF440 SCN9A RWDD4 CREM
ZNF195 DCAF4L1 PCCB LACTB2 ZBTB43 NDC1 BTRC CDRT15 PEX5L NANOS1 CCN2 PILRB CACNA2D1 IPO13 VAMP3 GNL3L NR3C1 KRTAP21-3 NACA SEPTIN1 KCNJ13 MIS18BP1 GNA12 TCTN2 CIMAP2
ZNF76 FARSB S100A10 ZSWIM5 PEA15 ATP6V1D FAM187B SLITRK5 PER3 FAM185A LOC100288966 CASQ1 IPO8 UBE2R2 MAP3K1 PDIA5 HS6ST1 NUBP2 OSTN EXOC3L4 NOL7 METTL15 ZNF574 ZNF383 SNX11
ALG9 NYNRIN G5E942 THOC6 S100A5 FAM3D CRLF1 TMEM107 LRRC57 VSIG2 GOLGA6L2 RPRD1A PSTPIP1 HTR4 TP53BP2 ABAT STAC ACE EEF2KMT PRPF8 CRYBG1 UBE2V1 PITX3 C1QC MPL
MLPH METTL22 EME2 ARHGAP6 ZNF641 DSG4 PQBP1 PLCB3 CHMP6 TAOK3 VSTM2L SON ABCF3 PPIAL4G SYBU TARDBP RBMY1D NRP1 CCDC47 SLC67A2 USF2 DENND5B C1QBP ATP6V1C1 GNPDA2
BLOC1S5 CPA5 SIGLECL1 NEMP1 WASL PYCARD IFFO1 FNDC5 PRTG CHMP4A WEE2 RUSF1 H1-2 GLS2 CETN3 TAF9B CIPC KRT1 ZFAND2B RTL8A MON1B ARSG CRELD2 GET3 AFG2B
LMLN MBD2 RSF1 PLXND1 RAD51C BAG2 KCTD16 NUF2 MYORG CDC27 LINGO4 RPS15 SWSAP1 PARP8 LUZP1 MYBPC2 DMAC1 LMAN2 C3 HEATR4 PHGDH CHD1 ERLEC1 FOXC1 HECTD3
FKBP9 LRRTM3 YES1 OPTC SAV1 H7C4H0 CYLD RRP1 TENT4B MYCBPAP GRB7 CCL3 CDK19 RSPO1 KLHDC7B MIMS1 NOD2 PTPN6 METAP1D CDC42BPB ETFA NEUROG3 AHCTF1 ZNF653 TIMM8A
MOB3B DPF1 INPP5F VAT1L ANK2 WNT9A FUNDC1 CISD1 HTR7 HSF5 PJA2 MAB21L3 FAM117A HSD17B10 HNF1B MT1A CHRM2 KIF2A HSPA13 FAM174C LRRC69 IGBP1 RPL18A INPP5D SCN3B
SUPT16H GGT7 VPS29 MRPL36 HJV TSPAN12 KCNJ11 SYVN1 LRRK1 ADH7 THUMPD3 PARP11 H2AC20 AMHR2 NDUFC2 DHFR DUOX1 SLC39A5 IFNAR2 RAB3IL1 HMGN5 NUTM2F SEPTIN9 PLEC CCP110
NLRP13 GTPBP8 SLC20A1 HSPA1L EXTL3 ZFP41 GSKIP ZNF462 ABCG2 CEP43 IL6R PRKD1 ERICH6B AGPS NME8 RTN4 TICAM2 SOX10 MAP3K3 NUAK2 RNGTT TRAIP ERG28 HEY1 HSDL2
RUNX1T1 CTAGE4 ELMOD3 VGF ANKUB1 MRFAP1L1 LRFN3 SNX14 LENG8 ARPC4 RPRD2 HNRNPL ARHGAP11A CFAP141 TERT RIGI ZXDC DEPDC1B GPR132 GABRP SENP1 HPS1 PSMB6 TUT7 MC5R
C9 TAAR1 KDELR2 CFLAR MMP3 AK5 PGAM4 TUBA1C CRYGD TCEA3 FUT8 ABCA10 NFKBIE MRPL33 PTGIS ZNF438 KRT31 IL17B LILRB3 KNOP1 EEPD1 KCNS3 ZFAT CTSG INTU
DNAJC14 MAST1 TBXAS1 PDZD8 PPA1 RAB11FIP5 HECA FDFT1 AHR STK33 CA14 PCGF3 DDHD2 KRT24 C19orf53 PEAK1 MINDY2 PACC1 MBD3L5 CCDC102A LYSET STXBP3 SHOC1 CPED1 H4C8
SREK1IP1 ACTMAP EDC4 FES SNX25 FAM162B PDLIM4 GJA10 GCSH TRAF1 ARSB B3GALNT1 ZKSCAN4 KLK10 GTSE1 NAF1 G0S2 HMGN3 RARA FCHSD2 OSBPL9 PABIR2 SLC25A47 BMPR1B PI4KB
CNTRL SELENOO ST8SIA4 SCNN1A CEP85L ANKEF1 DHRS7B ANAPC10 SCTR BCL2L12 RBFA CACNG6 FAM180B CD74 SESTD1 TRIM13 HTR3B NOSTRIN TOP6BL HYOU1 CEP63 AFDN SKA3 PRPS1L1 RCN2
SNX17 GOLGA8K KLF5 LRRC15 RCE1 MMP2 SLC45A4 IDH2 PIM2 SNX20 TBC1D16 DNAAF1 CMIP KRT83 MED11 MMRN2 TMEM131 EMC6 G6PD CD109 TMEM200C UNC13C LASP1 NCAM1 NUCB2
HMGCLL1 CNIH4 YY2 FBXO10 GLO1 ABCA1 DCAF1 TIMM17A POLR1D KDM3A STIM1 RPUSD3 CSE1L SEC16B GABARAPL3 TMEM255A PGPEP1L SPON2 YEATS2 H2AC16 RING1 IGFL3 IL1RN HSD17B3 MYSM1
ZNF554 SERPINB10 FLOT2 RASA3 NOS2 SEC22A LRRC37A BSCL2 NADK OTOP1 ISM2 CDH7 WFDC2 CMKLR2 HMX2 POTEJ SAXO1 TRA2A KLC1 SAMD14 TMPRSS11A BEST3 FAM167A-AS1 PLA2G10 HNRNPH1
IRS2 ZNF774 SLFN12L Q9HAZ8 MCC ZNF717 ENTHD1 PEG10 IGSF9 TSHZ2 OR52K1 LRRC9 TMEM14B TNFSF18 CYP20A1 GNAT3 VWA3A IL7R SFXN4 CRISP1 CD37 TIAM1 SHISA4 ADAM22 SNRPF
NHLRC3 ZNF18 OR2AE1 NDUFA10 PRKCA FITM1 ULK4 ALDH1A3 GAMT P2RY12 RRP9 ANKS6 BTBD2 PKD2L1 ARGLU1 KIAA1671 RESP18 NBEA MMP9 SLC7A6OS PNLIPRP3 APOB RRAGD ZNF407 MICALL1
C2 ERCC2 NOAZFP HMGCS1 SNRNP200 HGS CCDC39 SLC22A14 LRRCC1 TFF2 AURKAIP1 RPS27A RAB30 TDRD7 PDGFD SETD1A B4GALT6 PGM2L1 PSMB3 DALRD3 ASL DIPK1B DOK4 ZNF517 ZNF703
BBS7 TMBIM4 GIMAP1 COX4I1 SIGLEC6 ZMYND10 KPNA5 NME6 ZNF19 MKNK2 GRK5 ZNF345 CLCN5 TNK2 KCTD7 ALOXE3 TMEM74B PLAAT4 DSG3 ZNF81 DCTN5 SHF DPYSL3 ARMCX5 BRAF
